decreased duration of horsetail movement
Schizosaccharomyces pombe, PomBase single-locus phenotype annotations

A cellular process phenotype in which the duration of horsetail movement is shorter than normal. Horsetail movement is the oscillatory movement of the nucleus that takes place during meiotic prophase I.

Identifier: FYPO:0004998
Synonyms: decreased duration of dynein-driven meiotic oscillatory nuclear movement; decreased duration of horsetail nuclear movement; reduced duration of horsetail movement
Parent terms: is a abnormal horsetail movement

Genes whose perturbation gives this phenotype (1):
- mei4 (DNA-binding forkhead transcription factor, meiotic Mei4): mei4+ (wild_type, Overexpression, microscopy) PMID:25492408
